uterine cervix
Homo sapiens, TISSUES (Jensen lab), knowledge channel; confidence from 1 to 5

A constricted portion of an organ or part; especially: the narrow outer end of the uterus.

Identifier: BTO:0001421
Parent terms: part of uterus
Child terms with annotated genes: cervical mucosa (2); portio vaginalis cervicis (1); endocervix (1)
Aspect: BrendaTissueOBO

Genes annotated directly: confidence 4, UniProtKB-RC (402):
A2ML1, AAGAB, ABCF3, ABHD17A, ABHD4, ACAD11, ACAD8, ACOT13, ACP6, ACTR5, ADGRF5, AFG2B, ALDH1L2, ALDH3A1, ALDOA, ALPP, ALS2CL, ANAPC2, ANAPC5, ANK3, ANKRD9, ANP32E, ANXA1, ANXA3, ANXA8L1,
AP3B1, AQR, ARF1, ARHGAP17, ARHGAP21, ARMC6, ASB8, ASB9, ASL, ASTN2, ATAD2, ATG13, ATG2A, ATP1A1, ATP6V1E2, AURKA, AVPI1, BAG1, BCAS3, BCDIN3D, BECN1, BNIP3L, BPIFB1, BRIX1, C14orf119,
C2CD2, CACTIN, CALHM3, CAND1, CAPZA1, CARD14, CARS1, CD55, CDC42, CDC42EP3, CDK7, CDK9, CDKN1B, CENPM, CENPN, CFAP70, CHCHD3, CHMP2B, CHMP4A, CIB1, CISD2, CLK3, CNOT1, CNPPD1, CNPY3,
COBL, COLGALT1, COMMD4, COTL1, CSDE1, CXADR, CXXC1, CYP1A1, CYP4F12, DBNL, DCAF7, DCLRE1A, DCTD, DCTPP1, DDX49, DDX56, DEK, DEPTOR, DNAJC13, DNAJC2, DNALI1, DNASE1L1, DROSHA, DYM, EAPP,
EBP, ECD, EIF3L, ELAVL1, ELMO2, ELP3, EPDR1, ERGIC2, ERP44, ETFBKMT, FAM174C, FAM50B, FAM89B, FANCA, FBXL5, FBXW5, FICD, FN1, FNBP4, FNDC11, FNDC3A, FTO, FUBP3, FXR1, GABPB2,
GAL, GALE, GAS2L3, GATA3, GLCCI1, GNB4, GPATCH4, GPN2, GPR160, GPS2, GRN, GSDMC, GSTK1, GTF3C1, H2BC12, HAGH, HBS1L, HDDC3, HEXD, HINT1, HMGB1, HNRNPA1, HOOK3, HOXC10, HOXC11,
HSF2BP, IER3, IFITM1, IFITM3, IFRD1, IFRD2, IGFBP1, IL17RB, IL36RN, ILF3, ILK, IMMT, INIP, INTS3, IPO11, IPO13, ISCA1, ISM2, JADE1, JMJD1C, JTB, KANK2, KAT5, KCMF1, KCNMB1,
KDELR3, KDM1B, KLF4, KMT5C, KRT17, KRT18, KYNU, LACTB2, LARP1, LARP1B, LARP4, LIMA1, LTAP1, LY6K, MAP7D3, MAPKAPK5, MARK3, MBD3, MCM3, MCM4, MCM5, MCM6, MCM7, MFSD11, MGP,
MISO1, MPP1, MRPL15, MRPL3, MRPS11, MTARC2, MTCH2, MTFR1L, MTHFD1L, MTHFD2, MTIF3, MYC, NACA, NACA2, NCBP2, NDUFB4, NECTIN3, NEK11, NFIB, NIBAN2, NKAP, NONO, NOP14, NSMCE2, NUP37,
NUSAP1, OGA, OPTN, ORC6, ORMDL1, PAEP, PARK7, PAX8, PCGF6, PDK4, PDPR, PDXDC1, PGAM5, PGM1, PHF8, PIGG, PLEK2, PLEKHH2, PLEKHM2, PNPT1, POLA2, POLG2, POLR1D, POLR1E, POM121,
POM121C, PPP1R7, PPP5C, PRICKLE2, PRKAR1B, PRKG1, PRPF19, PRPF38A, PRSS23, PSMB6, PSMD1, PTGR1, PTMA, PTPMT1, PUS10, PYCR2, RAB10, RAB5A, RACK1, RAP1GAP2, RAVER1, RB1, RBM27, RGS5, RHOD,
RIDA, RIMKLB, RIPOR1, RNF113A, RNF149, RNF223, RNF40, RPL10A, RPL15, RPL22, RPLP0, RPN1, S100A16, S100A4, SBF2, SBSN, SCAMP3, SEC23B, SEPTIN8, SERPINB1, SF3A1, SFN, SFXN1, SGK1, SGO1,
SH2D3C, SH3BP2, SH3GL1, SIPA1, SIRAL1, SLC25A3, SLC25A39, SLC25A6, SLC30A9, SLC39A2, SLC39A8, SLC4A7, SLFN13, SLPI, SMIM2, SNAP23, SNAP47, SNW1, SPCS1, SPOP, SPRING1, SRP14, SRSF7, SSBP1, SSNA1,
STARD9, STAT5A, SUB1, SUGT1, SUPT6H, SYAP1, SYDE1, TAF1D, TARS1, TBC1D22A, TBL3, TCTN2, TECR, TENM4, TGOLN2, THAP6, TIMP1, TIPIN, TKFC, TMEM106C, TMEM18, TMEM234, TMEM42, TMPRSS11B, TNFRSF10B,
TOMM20, TOR1AIP1, TOR3A, TP53BP1, TRIB3, TRIM3, TRIP6, TRMT1, TRMT13, TRMT6, TRPC4AP, TSC22D4, TSPAN3, TTC7A, TTI1, TTLL3, TTYH2, TUBB4B, TUT7, TXN, TXNL4B, UBE2Q1, UGP2, USP36, UTP14A,
UTP25, VDAC2, VIM, VIRMA, VMAC, VPS29, VPS51, VWA5A, WASHC4, YIPF5, ZBTB45, ZC3H18, ZDHHC4, ZFYVE16, ZFYVE26, ZNF174, ZNF365, ZNF416, ZNF511, ZNF57, ZNF605, ZNF622, ZNF638, ZNF655, ZNF691,
ZNF747, ZSCAN21
